Gene set: Chronic idiopathic neutropenia
Species: Homo sapiens
Database: Enrichr library DisGeNET
Set type: genes associated with a disease
Resource: https://www.disgenet.org

Genes (9):
- BCL2 (BCL2 apoptosis regulator)
- CSF3 (colony stimulating factor 3)
- CSF3R (colony stimulating factor 3 receptor)
- GFI1 (growth factor independent 1 transcriptional repressor)
- HMGB1 (high mobility group box 1)
- IL10 (interleukin 10)
- TET2 (tet methylcytosine dioxygenase 2)
- TLR4 (toll like receptor 4)
- TNF (tumor necrosis factor)
